Gene set: PMC3042730__F2
Species: Homo sapiens
Database: Harmonizome dataset PFOCR Pathway Figure Associations 2023
Description: Inflammatory signals regulate hematopoietic stem cells (Pathway Figure Optical Character Recognition, )
Study: PMC3042730
Link: https://pfocr.wikipathways.org/figures/PMC3042730__F2.html
Set type: pathway

Genes (17):
- IK (IK cytokine)
- IFNGR1 (interferon gamma receptor 1)
- TRADD (TNFRSF1A associated via death domain)
- MYD88 (MYD88 innate immune signal transduction adaptor)
- IFNG (interferon gamma)
- STAT1 (signal transducer and activator of transcription 1)
- ATF2 (activating transcription factor 2)
- TRAF2 (TNF receptor associated factor 2)
- IFNGR2 (interferon gamma receptor 2)
- IFNAR1 (interferon alpha and beta receptor subunit 1)
- IRF9 (interferon regulatory factor 9)
- JAK1 (Janus kinase 1)
- STAT2 (signal transducer and activator of transcription 2)
- TYK2 (tyrosine kinase 2)
- IFNAR2 (interferon alpha and beta receptor subunit 2)
- TRAF6 (TNF receptor associated factor 6)
- JAK2 (Janus kinase 2)
